# pronucleus

Organism: Homo sapiens
Source: Harmonizome dataset COMPARTMENTS Text-mining Protein Localization Evidence Scores
Set type: cellular component
Association: protein-cellular component associations from automated text-mining of biomedical literature
Measurement: association by text-mining

The nucleus of either the ovum or the spermatozoon following fertilization. Thus, in the fertilized ovum, there are two pronuclei, one originating from the ovum, the other from the spermatozoon that brought about fertilization; they approach each other, but do not fuse until just before the first cleavage, when each pronucleus loses its membrane to release its contents. (Gene Ontology, GO_0045120)

Genes (246):
PLCZ1, H3-3B, H3-3A, WBP2NL, CDK1, GNRH1, H3-7, CCNB1, TET3, ACTB, ACTG1, COLEC12, IFI30, CPXM2, CBARP, H4C12, H4C11, H4C6, H4C14, H4C5, H4C9, H4C1, H4C2, H4C3, H4C8,
H4C4, H4C15, H4C13, H4C16, ALB, DPPA2, HSPA1B, PSG11, PRM1, H2AC20, H2AC19, H2AC18, UAP1, PSG6, NLRP9, TUBA1A, NPB, DPPA3, LEMD1, HSPA1A, BSPRY, GGTA1P, TSPO, NUMA1, PORCN,
BPIFA1, NANOG, FOXE1, CCT6B, FBLL1, AGO3, RAD51D, H1-10, WBP2, H2AX, PHF7, TDG, LALBA, HSF2, POU5F1, ZP2, PSG2, LBR, PSG8, F9, ITPRID2, CHST15, TXNDC8, ACSM2A, MBD3L2,
PSG1, CSN2, MT1A, DPPA5, FIGLA, CCNB2, POU5F1B, USP47, MAPK15, OVGP1, GLB1, WEE2, TOP2B, H1-9P, ZFP57, PSG9, PSG3, CSN1S1, MED29, HSF1, CRPPA, MBD3L1, PLK2, EPHA8, ZP3,
CDK2, KRT71, NPM1, TFAP2C, CLNK, LMNA, SUZ12, NUCLEOLIN, DSE, PPP1R12C, TYR, SMARCA4, MAP2K2, DUSP16, BCL2L10, MSH6, WDR83, IGF2, GPI, HIRA, OR3A1, FGF4, CYP3A7, AVIL, SCGB1A1,
RUNX1T1, SRI, NLRP5, RPS6KA2, OR10T2, BMP10, IRAG2, CHRFAM7A, SNRPN, PRM2, HOXB8, CEACAM3, CSH1, TOP1, ADAMTS9, SOD2, PLK1, PLB1, LIG3, BPIFA2, CDV3, CALM2, CALM3, CALM1, FYN,
CFAP74, H2AB1, DPT, TICAM2, CSH2, NNAT, H2AB2, ADAR, SLC4A8, HDAC1, HSPE1, CDC25B, GH1, EHMT2, ZAR1, MID2, LYVE1, H1-8, ZFR, CDC25C, AKAP8, DNTT, GBX2, NLRP7, RHOBTB2,
GREM1, CRYAA, SRY, TXN, NPM2, SLCO2A1, SPIN1, SLBP, EIF4A2, CDX2, SMCP, NLRP2, ANAPC4, UMOD, ITGB5, INS, NHS, SIX4, PDCD6IP, PDE6B, COIL, ACVR2B, IGF1, PSG5, TBP,
PSAT1, RAG1, RBM3, CXCL14, CYP21A2, ELOVL4, CD46, ECM1, CS, TAF1L, PLAG1, PDCD5, CXCL3, POLI, ITPR1, SMARCC1, SMARCA1, PARD6A, WDR20, ERG, DSPP, DNMT3A, TACSTD2, DNMT3L, OR10A4,
SETDB1, TNP2, ZP4, LDHB, LIG1, KIF5B, G6PD, PRIM1, CHD1, CENPA, FUT3, PGRMC1, RAN, DNMT3B, STAT4, CENPB, SPAG9, LIG4, RGPD3, PLA2G6, DLK1
